# GOBP_FEMALE_PREGNANCY

Organism: Mus musculus
Source: MSigDB 2026.2.Mm, GO biological process

female pregnancy

Members (223):
Polr1b Ptn Gab3 Ggn Maged2 Hspe1-rs1 Psg17 Slc38a1 Pcsk5 Grn Il11ra2 Fbln1 Mirlet7d Arid1a Adra2c Mir21a Reck Slc38a3 Mir20a Prl6a1 H2-Q7 Akt1 Prl2c5 Cldn4 Epor
Ldoc1 Gja1 Klf9 Mirlet7a-1 Itgb4 Nodal Acvr2b Ago2 Dedd Vdr Ptgs2 Itgb3 Pzp Ptgis Mir26a-1 Itga2 Parp2 Smurf2 Fos Tgfb1 Akr1c18 Gh Smad3 Nlrp5 Ptger2
Ccl2 Sp1 Prl5a1 Lep Prl7a1 Bmpr2 Mug1 Slc38a2 Hpgd Prl7c1 Prl8a9 Ash1l Prl4a1 Mirlet7c-1 Apela Epn1 Mmp9 Cad Sphk2 Cst3 Thbd Bsg Ghrl Syde1 Ptgfr
Timp1 Fut7 Lamb1 Smad2 Cited2 Slc2a1 Angpt2 Tgfbr1 A1cf Hsd11b2 Ube2q1 Mst1 Stc1 Fkbp4 Fbn2 Zscan4b Acvr1b Mtor Crhbp Parp1 Sod1 Havcr2 Prnp Junb Nr2f2
Fam170a Ucn Acvr1c Aplf Prl2c2 Oxt Lif Adipor2 Hmx3 Stc2 Hsf1 Prl Mirlet7a-2 Ctsl Ppard Calr Lgals9 Pnoc Acsl4 Gnrh1 Prl7d1 Med1 Rxrb Mir26a-2 Prl3d1
Prdm14 Ube2a Ubtfl1 Cdh1 Npff Ooep Errfi1 Comt Ndrg3 Endou Prl8a8 Sult1e1 Prss29 Acod1 Prl7b1 Rgs2 Itga5 Rxra Calca Ghsr Cuzd1 Csmd1 Adra2a Ctsb Emp2
Epo Prl2a1 Crh Prl8a6 Prl8a2 Gm28040 Exoc1 Fosb Prl3d2 Stox2 Mirlet7b Trim28 Sp3 Rara Prdx3 Igfbp5 Ar Prdm1 Prl2c1 Tle6 Slc19a1 Prl3b1 Adcy7 Ace2 Men1
Cbs Mmp12 Agrp Tmed2 H2-Q2 Corin Ints1 Pla2g4a Vegfa Uprt Igfbp2 Mapk1 Adra2b Ndp Ihh Stat5a Prl7a2 Il11ra1 Mmp2 Kpna6 Atr Prl2c3 Pgr Stat5b Wnt4
Dcaf13 Esr1 Mir143 Arhgdib C1qbp Prl3c1 Tcf23 Vmp1 Nppa Dazap1 Capn2 Ythdf3 Mirlet7c-2 Tppp3 Tead4 Prss28 Cfc1 Abcg2 Mapk3 Mstn Prl2b1 Ddr1 Stx2

Exact source: GO:0007565
